# Ino80 complex

Organism: Gallus gallus
Source: Gene Ontology annotations
Aspect: cellular component
Evidence codes: IBA biological aspect of ancestor; IEA electronic annotation

A multisubunit protein complex that contains the Ino80p ATPase; exhibits chromatin remodeling activity.

Genes annotated directly (6):
- ACTR5 (ARP5 actin-related protein 5 homolog): part of, IBA; IEA
- ACTR8 (ARP8 actin-related protein 8 homolog): part of, IBA; IEA
- INO80 (INO80 complex subunit): part of, IEA; IBA
- INO80B (INO80 complex subunit B): part of, IEA; IBA
- INO80C (INO80 complex subunit C): part of, IEA; IBA
- NFRKB (nuclear factor related to kappaB binding protein): colocalizes with, IEA | part of, IEA

Genes annotated directly: part of, IEA (5):
ACTL6A, INO80D, MCRS1, UCHL5, YY2

Identifier: GO:0031011
Synonyms: INO80 chromatin remodeling complex
Parent terms: is a INO80-type complex; part of nuclear chromosome
